Organism: Homo sapiens
Source: ChEA3 tissue library, liver
Content: genes co-expressed with the factor in samples of this tissue

Co-expressed genes (300):
CTD-2331H12.5, ESRP1, SPINT1, CNKSR1, COL4A6, COL4A5, HNRNPA1P27, PLEKHH1, S100A13, PRSS16, IGSF3, ZNF204P, CDS1, ANO9, FLRT3, TBC1D3K, VN1R51P, PRSS46P, LAMA1, SLC44A3, MAGED1, SLC1A3, AFP, ZNF761, F11R,
C1orf116, ARHGAP8, MAGED4B, PKDCC, GGT3P, LRRC1, PDIA3, AK4, RP11-420K14.1, RFX6, LGI4, IHH, FYRD1, TMED9, STX3, CASK, DSC2, HSPA5, TMEM125, HSP90B1, SPINK1, TRPV6, CRELD1, HNRNPA1P64, DUSP13B,
SLC25A36, TRIM6, RPRM, ZNF165, PDIA6, EPCAM, CXCL17, TMEM50B, PGF, CDC42BPG, MOSPD1, FAM219B, GOLM1, ZSCAN12P1, EBF4, CCDC120, ZNF211, SYTL5, PDIA4, RAB15, PTPRM, LGALS3, RP1-4G17.5, RCBTB1, OTX2,
DMRTC1B, SLC35A2, GGTLC5P, AP1G2, MYO3A, OVOL1, MIA-RAB4B, AC226119.4, DAGLA, CAPRIN2, RAB25, FLRT2, OCLN, EDA2R, HS6ST2, TOP6BL, ZNF614, MS4A18, PLXNA3, GPC3, TMEM51, CLDN7, MOB3B, DOCK3, PLEKHG6,
VSTM5, KDF1, CLDN18, NEDD4L, MANF, SRC, BCORL1, BRICD5, TFCP2L1, VANGL2, DNAJB11, ZNF558, BAX, APOOP4, RP5-1187M17.10, DDOST, TRNP1, HYOU1, ZNF223, LHFPL2, OOSP2, FAM220CP, IGF2BP2, CLEC18B, NEU1,
REEP1, UBE2Q2, MANBA, AC013268.3, PWWP3B, DRAXINP1, NR6A1, TOP3B, MERTK, ANAPC4, C20orf202, ENTPD6, LCN9, GBF1, OFD1, SCAMP2, MYRFL, B4GALT4, SEMA6A, ZNF432, TNK1, HOOK3, RP11-642E20.3, LL0XNC01-131B10.2, ZDHHC7,
RCC2P6, INAVA, ZNF826P, P2RY6, CPT1B, PRKCSH, FUNDC1, SMARCA1, ZNF391, ZMYM3, FAM174B, CRELD2, MORF4L2, APBB1, GRIP1, CNOT11, KB-1269D1.8, SYT6, GGA3, GAS2L1P2, CTD-2503O16.1, H2AP, TSPYL2, SCMH1, ATP6AP1,
ZSCAN4, AP1M2, TMC4, PRSS45P, ZNF160, RHOC, ZG16, AC078899.3, OR8Q1P, TMEM164, CH17-248H7.2, MDFI, RHBDF1, VAT1, TUBB8B, JADE3, CTSV, EDA, MUTYH, NT5C2, ZNF702P, PARM1, SGSM3, ENTREP2, BIN1,
ALOX15B, TYRO3, SSXP10, SLC29A2, ATP2A2, NSUN7, LARP4B, SACK1F, NAP1L4P1, PRKCZ, ZNF607, P3H2, C1orf210, CTAGE8, MARVELD3, SLC7A6, ZNF600, ZNF816, ARFIP2, CEACAM19, SKP2, PAPSS1, SUCO, HOOK2, ZBTB40,
XXBAC-BPG111L9.8, HERPUD1, KDELR1, TNFRSF10C, SLC9A6, PRDX4, CDX2, PAK6, NRDC, ZNF468, APLP2, LPAR2, SUPT5H, TBC1D3L, ACAP3, RALGPS1, SLC37A3, TNFRSF10B, RPN2, NPEPPS, MTA3, OSBPL2, NECTIN2, CDH1, TCAF1,
IL37, DOC2A, PSEN1, TBC1D3B, FAM9A, RP11-417L14.1, DNAJC15, CD24, DHX32, ZNF83, PDCL3P4, WSB1, CDK16, PI4KAP2, ATP1B1, ARRDC4, GJA1, IGSF11, KCND1, TSPAN13, FNBP1L, UBA1, CALR, DSG2, ST8SIA2,
JPT2, ASRGL1, RCN2, HMGB3P31, PVR, ALPK3, ERMP1, PACSIN2, FBLIM1, LMTK3, KPNA3, MRPL18, HMGN1, CIB2, SLC12A4, SEC11A, PRR5-ARHGAP8, RAB17, ADAMTSL5, DDR1, PPP2R1A, ZNF613, TMEM31, HIF3A, AFDN

Transcription factor: OVOL2 (ovo like zinc finger 2)
